Organism: Mus musculus
Source: Mouse Genome Informatics, Mammalian Phenotype annotations of single-gene genotypes

Genes whose perturbation gives this phenotype (57):
- Adgra2 (adhesion G protein-coupled receptor A2): Adgra2<tm1.2Bstc>/Adgra2<tm1.2Bstc> PMID:21421844
- Aktip (AKT interacting protein): Fts/Fts PMID:7956835
- Ambra1 (autophagy/beclin 1 regulator 1): Ambra1<Gt(pGT1.8geo)1Fcec>/Ambra1<Gt(pGT1.8geo)1Fcec> PMID:17589504
- Aph1a (aph1 homolog A, gamma secretase subunit): Aph1a<tm1.1Bdes>/Aph1a<tm1.1Bdes> PMID:15665098
- Arx (aristaless related homeobox): Arx<tm1Kki>/Y PMID:12379852
- Ascl1 (achaete-scute family bHLH transcription factor 1): Ascl1<tm1And>/Ascl1<tm1And> PMID:11825874
- Braf (B-Raf proto-oncogene, serine/threonine kinase): Braf<tm1Zim>/Braf<tm1Zim> PMID:16980614; Braf<tm1(ARAF)Urr>/Braf<tm1(ARAF)Urr> PMID:16980614
- Camsap1 (calmodulin regulated spectrin-associated protein 1): Camsap1<tm1Wem>/Camsap1<tm1Wem> PMID:32839317
- Casp9 (caspase 9): Casp9<tm1Flv>/Casp9<tm1Flv> PMID:9708735
- Chd7 (chromodomain helicase DNA binding protein 7): Chd7<Coa1>/Chd7<+> PMID:22658483
- Csnk2a1 (casein kinase 2, alpha 1 polypeptide): Csnk2a1<tm1Dcs>/Csnk2a1<tm1Dcs> PMID:17954558
- Ctnnbip1 (catenin beta interacting protein 1): Ctnnbip1<tm1Taki>/Ctnnbip1<tm1Taki> PMID:15148409
- Dab1 (disabled 1): Dab1<tm5Cpr>/Dab1<tm5Cpr> PMID:18981215; Dab1<tm6Cpr>/Dab1<tm6Cpr> PMID:18981215
- Elp1 (elongator complex protein 1): Elp1<tm1Id>/Elp1<tm1Id> PMID:22046433; Elp1<tm1.1Id>/Elp1<tm1.1Id> PMID:22046433
- Emg1 (EMG1 N1-specific pseudouridine methyltransferase): Emg1<tm1.1Btr>/Emg1<tm1.1Btr> PMID:25708872
- Fbxo45 (F-box protein 45): Fbxo45<tm1Kei>/Fbxo45<tm1Kei> PMID:19398581
- Fezf2 (Fez family zinc finger 2): Fezf2<tm1Hibi>/Fezf2<tm1Hibi> PMID:15188439
- Foxg1 (forkhead box G1): Foxg1<tm1M>/Foxg1<tm1M> PMID:7605629
- Gli3 (GLI-Kruppel family member GLI3): Gli3<Xt>/Gli3<Xt> PMID:7976186; Gli3<Xt>/Gli3<Xt> PMID:6049666
- Gsx2 (GS homeobox 2): Gsx2<tm2.2Kc>/Gsx2<tm2.2Kc> PMID:19709628
- Hand1 (heart and neural crest derivatives expressed 1): Hand1<tm1Jcc>/Hand1<tm2.1Jcc> PMID:23911935; Hand1<tm2.1Jcc>/Hand1<tm2.1Jcc> PMID:23911935
- Hesx1 (homeobox gene expressed in ES cells): Hesx1<tm1Icar>/Hesx1<tm1Icar> PMID:9620767; Hesx1<tm1(cre)Jpmb>/Hesx1<tm1(cre)Jpmb> PMID:17360769; Hesx1<tm1Icar>/Hesx1<tm2Jpmb> PMID:19093031
- Hhex (hematopoietically expressed homeobox): Hhex<tm1Rbe>/Hhex<tm1Rbe> PMID:10804184
- Kat2a (K(lysine) acetyltransferase 2A): Kat2a<tm2Roth>/Kat2a<tm2Roth> PMID:17325035
- Kat6b (K(lysine) acetyltransferase 6B): Kat6b<Gt(pKC199)1Pgr>/Kat6b<Gt(pKC199)1Pgr> PMID:10821753
- l4Jus2: l4Jus2/l4Jus2 PMID:16466971
- l4Jus30: l4Jus30/l4Jus30 PMID:19267930
- Lhx8 (LIM homeobox protein 8): Lhx8<tm1Lmgd>/Lhx8<tm1Lmgd> PMID:12855770
- m7Sapc: m7Sapc/m7Sapc PMID:16354937
- Mapk8ip3 (mitogen-activated protein kinase 8 interacting protein 3): Mapk8ip3<tm1Plhn>/Mapk8ip3<tm1Plhn> PMID:15572149; Mapk8ip3<tm1Rjd>/Mapk8ip3<tm1Rjd> PMID:12897243
- Med1 (mediator complex subunit 1): Med1<tm1Rgr>/Med1<tm1Rgr> PMID:10882104
- Mlst8 (MTOR associated protein, LST8 homolog (S. cerevisiae)): Mlst8<tm1Lex>/Mlst8<tm1Lex> PMID:17141160
- Ndel1 (nudE neurodevelopment protein 1 like 1): Ndel1<tm1.1Shr>/Ndel1<tm2Shr> PMID:16107726
- Neurog2 (neurogenin 2): Neurog2<tm3(Ascl1)Fgu>/Neurog2<+> PMID:10640277
- Nosip (nitric oxide synthase interacting protein): Nosip<Gt(OST138992)Lex>/Nosip<Gt(OST138992)Lex> PMID:25546391
- Nr2e1 (nuclear receptor subfamily 2, group E, member 1): Nr2e1<tm1Rtyu>/Nr2e1<tm1Rtyu> PMID:12571103
- Otx1 (orthodenticle homeobox 1): Otx1<tm3(OTX2)Asim>/Otx1<tm3(OTX2)Asim> PMID:10068635; Otx1<tm1Asim>/Otx1<tm1Asim> PMID:10068635; Otx1<tm2(otd)Asim>/Otx1<tm2(otd)Asim> PMID:9521907
- Pafah1b1 (platelet-activating factor acetylhydrolase, isoform 1b, subunit 1): Pafah1b1<tm1Or>/Pafah1b1<+> PMID:11344260
- Pard3 (par-3 family cell polarity regulator): Pard3<tm1.1Shoh>/Pard3<tm1.1Shoh> PMID:16510507
- Pax6 (paired box 6): Pax6<Sey>/Pax6<Sey> PMID:15548580; Pax6<Mhdaaey18>/Pax6<Mhdaaey18> PMID:15548580; Pax6<tm2(Pax6_i5a,Pax2)Xzh>/Pax6<tm2(Pax6_i5a,Pax2)Xzh> PMID:23515312; 1 more
- Pgap1 (post-GPI attachment to proteins 1): Pgap1<oto>/Pgap1<oto> PMID:4019727; Pgap1<tm1Osb>/Pgap1<tm1Osb> PMID:17711852
- Ptch1 (patched 1): Ptch1<tm1.1Bjw>/Ptch1<tm1.1Bjw> PMID:12872247
- Ptpn6 (protein tyrosine phosphatase, non-receptor type 6): Ptpn6<me>/Ptpn6<me> PMID:11745639
- Rere (arginine glutamic acid dipeptide (RE) repeats): Rere<om>/Rere<om> PMID:14645126; Rere<om>/Rere<Gt(PTO26)1Byg> PMID:14645126
- Sec23a (SEC23 homolog A, COPII coat complex component): Sec23a<Gt(RRE297)Byg>/Sec23a<Gt(RRE297)Byg> PMID:26494538
- Smarca1 (SNF2 related chromatin remodeling ATPase 1): Smarca1<tm1.1Pick>/Smarca1<tm1.1Pick> PMID:22516202; Smarca1<tm1.1Pick>/Y PMID:22516202
- Ssbp3 (single-stranded DNA binding protein 3): Ssbp3<Tg(SOD1)1Hssk>/Ssbp3<Tg(SOD1)1Hssk> PMID:15857913
- Synpo (synaptopodin): Synpo<tm1Mndl>/Synpo<tm1Mndl> PMID:12928494
- Tcf20 (transcription factor 20): Tcf20<em1Jwji>/Tcf20<em1Jwji> PMID:32510763
- Tdg (thymine DNA glycosylase): Tdg<tm1.1Abc>/Tdg<tm1.1Abc> PMID:21722948
- Thoc6 (THO complex 6): Thoc6<em1Schaf>/Thoc6<em1Schaf> PMID:38388531
- Top2b (topoisomerase (DNA) II beta): Top2b<tm2.1Jcw>/Top2b<tm2.1Jcw> PMID:12773624
- Ttl (tubulin tyrosine ligase): Ttl<tm1Wehl>/Ttl<tm1Wehl> PMID:15899979
- Tuba1a (tubulin, alpha 1A): Tuba1a<em1Rstot>/Tuba1a<em1Rstot> PMID:31386652; Tuba1a<em2Rstot>/Tuba1a<em2Rstot> PMID:31386652
- Vax1 (ventral anterior homeobox 1): Vax1<tm1Pgr>/Vax1<tm1Pgr> PMID:10601036
- Zic2 (zinc finger protein of the cerebellum 2): Zic2<tm1Jaru>/Zic2<tm1Jaru> PMID:10677508
- Zic5 (zinc finger protein of the cerebellum 5): Zic5<tm1Sia>/Zic5<tm1Sia> PMID:15736266

Further genes annotated to more specific terms (72):
Itga6 Nfix Hsd17b7 Lmnb2 Lemd2 Mcph1 Otx2 Arhgap11a Cdk5r1 Fgf8 Marcks Tctn1 Hnrnpa3 Adgrg1 Katnb1 Lhx2 Lrp2 Gnb1 Pomgnt1 Emx2 Zbtb18 Kif20b Trp73 Ptbp2 Bloc1s2
Kit Pcnt Reln Tmem94 Dync1h1 Celsr3 Fkrp Elp2 Cbln1os Numb Chmp1a Hspa5 Mecom Lep Tubb2b Rest Sptan1 Napa Cep63 Apaf1 Map1b Cep135 Thoc2 Il6st Foxc1
Tgif1 Wdfy3 Sox11 Eml1 Wdr62 Prx Dmrta2 Hacd2 Xrcc2 Pax3 Manf Psen1 Ccdc39 Ranbp1 Pcsk6 Hhat Cdk5 Usp22 Mtor Six3 Trp53bp2 Lamc1

Phenotype: abnormal telencephalon development
anomaly in the progression of the enlarged anteriolateral part of the brain; consists of the paired cerebral hemispheres and olfactory bulbs, the basal ganglia and the connecting structures, and is considered to be the seat of conscious mental processes; it develops from the anterior-most embryological division of the brain that develops from the prosencephalon
Identifier: MP:0000934
Parent terms: is a abnormal telencephalon morphology; is a abnormal forebrain development
Child terms with annotated genes: abnormal cortical marginal zone morphology (19); abnormal folding of telencephalic vesicles (4); small embryonic telencephalon (15); abnormal pallium development (4); abnormal cortical plate morphology (34); abnormal subplate morphology (9); abnormal cortical intermediate zone morphology (10); abnormal cortical ventricular zone morphology (26); absent embryonic telencephalon (7)
